GO term: protein localization to ciliary membrane
Species: Sus scrofa
Database: Gene Ontology annotations
Description: A process in which a protein is transported to, or maintained in, a location within a ciliary membrane.
Identifier: GO:1903441
Synonyms: protein localisation in ciliary membrane; protein localisation to ciliary membrane; protein localization in ciliary membrane
Parent terms: is a protein localization to cilium; is a protein localization to membrane; is a protein localization to cell periphery
Child terms with annotated genes: receptor localization to non-motile cilium (2)
Aspect: biological process
Evidence codes: IEA electronic annotation; ISS sequence or structural similarity

Genes annotated directly (1):
- ARL3 (ADP ribosylation factor like GTPase 3): involved in, ISS

Genes annotated directly: involved in, IEA (5):
- EXOC7 (exocyst complex component 7)
- IFT20 (intraflagellar transport 20)
- RABEP1 (rabaptin, RAB GTPase binding effector protein 1)
- TRIP11 (thyroid hormone receptor interactor 11)
- WDR19 (WD repeat domain 19)

Further genes annotated to more specific terms (2):
- ARL13A (ADP ribosylation factor like GTPase 13A)
- BBIP1 (BBSome interacting protein 1)
